Organism: Homo sapiens
Source: GenCC gene-disease validity submissions

Genes (1):
- MN1 (MN1 proto-oncogene, transcriptional regulator): strong (autosomal dominant, Ambry Genetics); strong (autosomal dominant, Labcorp Genetics (formerly Invitae)) PMID:31834374 PMID:31839203; strong (autosomal dominant, G2P) PMID:31834374 PMID:31839203; strong (autosomal dominant, PanelApp Australia) PMID:31834374 PMID:31839203; 2 more

Disease: CEBALID syndrome
Identifier: MONDO:0032908
